Kmt2d (lysine (K)-specific methyltransferase 2D) (part 2 of 4)
Mus musculus, TFLink, small- and large-scale evidence

Targets, continued:
Psd2 Cox6a1 Onecut2 Dact3 Galntl5 Nmbr Dach2 Riox2 Jak2 Miga1 Cep162 Gpkow Adipor2 Pbld1 Derpc Gon4l Taok2 Cyp2j6 Sh3tc1 Scrn2 Necab3 Arhgap27 Rab2a Mia3 Herc2
Gli2 Gpr180 Layn Fubp3 Prdm1 Inca1 Ano4 Atad2b Sra1 Med4 Uox Ube2n Psmd14 Cdk2ap1 Hadha Echdc2 Actr3 Calr4 Tspan4 Bloc1s6 Son Hmgcll1 Zfp711 Syt12 Ccdc112
Vat1l Anapc5 Rps15 Lcor Adat3 Wdr89 Blzf1 Traf1 Fasn Zfp410 Osbpl7 Mrtfa Kif26b Angpt1 Zfp383 Zfp292 Qsox1 Tshz2 Fam168b Zfp583 A630001G21Rik Rps5 Ulk2 Cat Lgr4
Slc25a53 Coro2a Lypd4 Bcar1 Egf Dph7 Lbx1 Chd5 Mmut Shisa3 Syt1 Hmgb1 Rad54b Cox19 9530068E07Rik 9030612E09Rik Rfc4 Srp9 Ybx1 Ccna2 Fes 4930408O17Rik Asxl1 Mov10 Rfxap
Gm10715 Mpeg1 Spata13 Nedd8 Gprc5b Aldh1l2 Gpr160 Ndufa7 Mpp1 Nrip3 Zfp60 Ift74 Pbld2 Igfbp2 Pigh Sema4f Cenpf Rsph10b Lap3 Zfp398 Supt16 Cygb Cebpzos Snx5 Slx4ip
Glrb Zc3h12d Nfrkb Pfn1 Gas2l3 Acp7 Nsun3 Psme1 Zfp1 Psmd2 Tln1 Zfp874b Tcea2 Actr10 Cxcl5 Tatdn2 Cacng2 Fads2 Metap1 Ankrd54 S100a14 Zfp9 St6gal2 Kpna2 Mturn
Aldoa Relb Snx3 Top3a Gnb3 Ccdc179 Riiad1 Ogdh Apol7a Ppfia4 Prpf3 Cracr2b Klf16 Slc6a1 Keap1 Coro1b Acaa2 Tmem50b Nipa2 Polr2h Efna4 Hscb Hes2 Entrep2 Cept1
Nudt16l1 Ssbp3 Nfkbid Lsm3 Zfp638 Nxpe3 Trav3-3 4930535I16Rik Prdm16 Klk13 Cpt1a Ascl4 Lzts3 Slc13a5 Isy1 Rab43 Ndufc1 Cpsf1 Dgke Gpr135 Mgrn1 Tent4a Zmym1 Mon1b Galnt10
Vsig10 Itsn1 Dyrk2 Cep350 Igfbp5 Gpr68 Lrrc10b Fkbp3 Pcdhgb5 Glt1d1 Tubg2 C1qtnf1 Dtwd2 Zfp46 Traf3ip3 Elmo1 Higd1a Gm13278 Ino80e Bloc1s4 Srsf7 Cst3 Hnrnpf Itch Trmt9b
Pcdhgc5 Jph4 Plekhb2 Tmc3 Gldc Scml4 H1f1 Ndufaf5 Dusp4 Slc11a1 Cripto Slc38a10 Osbpl1a Ldah Gulp1 Skic3 Sap30l Cep19 Frg1 Pqbp1 Lsm11 Wnk1 Rab40b Aph1b Hoxd1
Klf5 Scaf11 Syt14 Nanos3 Rnaseh2b Impa1 Pias1 Tab3 Cux1 Zc3h7a Sult6b1 C1qtnf4 Trpc3 Homez Cyb561d2 Ptgr2 Rpp30 Tomm7 Trak2 Gtf2h4 Cdc5l Mtmr1 Krt42 Plcb3 Mnt
Mta1 Zfp574 Zbtb22 1700102P08Rik Prdm6 Mapk1ip1 Ccin Zfp273 Angel1 Mchr1 Tbx2 Ncbp1 Psmb1 Nkapl Neurod1 Cep170b Pla2g15 H4c1 Orai3 C1qtnf2 Itga6 Fpgt Trim34b Clec2d Slc7a5
Eif3g Cox5b Lrrc32 Bmal1 Stam Mif Grina Wipi2 Abcc2 Mdh1 Pcdhgb6 Rusc1 Bola1 Lzic Unc50 Nek3 L3mbtl3 Gstm1 Nherf2 Rbpms Sbspon Zcchc8 Lpp Pdzd7 Sdr42e1
Nrm Vma22 Tmod4 Zfp953 Arhgdig Slc36a1 Abcb4 Brf1 Pdzk1 Rasl10a Eloa Ikzf2 Sox12 Clybl Luc7l Rfwd3 Acan Nadk Exoc8 Hipk1 Ube2v2 Matk Lrrc9 Vps33b Dbndd1
Sox15 Brd9 Ttc3 Lrrn1 Mettl4 Smim14 Fis1 Rnf111 Eif1ad Mtmr6 Stat5a Camkk1 Gde1 Fam229a Sfswap Ptk7 Tulp1 Gpld1 Tdp2 Gm42791 Sertad3 Atp6v1f Maea Lmx1a Erc1
Phkb Creb3 Parvb Zfp664 Bmp7 Ogfod1 Lamc1 Angptl4 Epg5 Ly96 Ssh3 Tmem120a Slc25a30 Ap2a1 Htr3a Kbtbd3 Zdhhc19 Gm20532 Lman1 Supt5 Pdcd7 Nudt18 Tmem267 Slc4a3 Pla2r1
Mtfr1l Mfap2 Rbx1 Meis1 Gtf3c3 Mea1 Fam133b Zfp940 Jag1 Tial1 Ramacl Gm973 Zfp420 2210016L21Rik Map3k6 Stap2 Elp1 Metrn Shox2 Doc2a Mrpl10 Kdm6a Plekhm3 Ldhd Map2k7
Sepsecs Akap10 Tshz3 Scpep1 Islr2 Il1rap Ubash3b Retsat Mpo Katnb1 Nt5c2 Fxr1 Cdk8 Ina Tab1 Ccdc9b Bclaf3 Cdca4 Llgl1 Olfml2b Tex19.1 Arl11 Zkscan1 Nab2 Sez6l2
8030441M13Rik Nars1 Kcng2 Rnf2 Ppp1cb Gm21983 Cdc25b Igsf11 Col6a5 Arc Pars2 Clcc1 Mkrn2 Slc13a4 Peds1 Map4k1 Actn3 Hk1 Romo1 Map4 Slc28a1 Gypa Zkscan2 Rprm Dhx9
Mlec Cryzl2 Nr2e3 Slc25a15 Ttll8 Cdc16 Fbxl6 Yy2 Herc3 Dcun1d2 Ptma Cdin1 Cpm Zdhhc12 Arpin Ndufs7 Ttll11 Lrrfip1 Rnf10 Scd2 Tnfaip3 Gtpbp3 Marchf3 Lck Atl2
Pex12 Fzd7 Hras Zfp1006 Mylk Eif2ak2 Tspan13 Tmem170 Galr2 Hoxb8 Nav3 Atp5f1b Gm9918 Epb41l2 Fhad1 Opn3 Arid2 Plcb4 Taf7 Mid2 Lrp8 Man2b2 Col4a2 Pcdh10 Slc35b1
Fam219b Mthfd1 Cltb Rab40c Yif1b Utp3 Chrnb4 Slc9a1 Med22 Lemd2 Strip1 Ralb Ears2 Gm9958 Abcf1 Myl6b Kcnq5 Hycc1 Irgm2 Dusp15 Apba3 Ddt Cfap97d2 2610008E11Rik Pdzd9
Map3k11 Snrpc Cc2d1b Fkbp6 Dimt1 Asic2 Nefm Nprl3 2010109A12Rik Rnf43 Nicol1 Gm44503 Laptm5 Cpne7 Unc45a Tfeb Fmn2 Endod1 Chac1 Mrpl58 Vash2 Ranbp3 Fzd10 Hsd17b4 Dnajc1
Gatc Aunip Brinp1 Mcat Rai1 Rnf187 Pclo Nmb Ccdc61 Gnl2 Ptpra Pcsk2 Golm1 Lage3 Nufip2 Hspb7 Slc30a7 Tgs1 Steap2 Fancl Prkacb Slc51a Sf3b4 Dcun1d3 Sds
Sun2 Hcls1 Clta Foxl1 Dnase2a Dnajc27 Id3 Prr13 Lpin2 Dock5 Ccdc24 Acvr1b Rpl6 Nsmaf Kdm4c Usp36 Leprot Slc27a2 Glrx5 Gls2 Rab32 Pcyox1 Dok5 Pdcd10 Sim2
Odc1 Efcab11 Prlhr Ifnar2 Brat1 Bfsp1 Unkl Dnai3 Ppp1r7 Tek Bicd2 Zfp948 Ephx3 Polr1b Zfp617 Ostc Syngr1 Zfp282 Zfp553 Selenbp1 Scx Zfp668 Uqcrc1 Sgpp2 Gpr4
Sp7 Arl6ip6 Rps6ka4 Zap70 Fan1 Tpm2 Dhx30 Msl3 Srd5a1 Gm26620 Krt16 Zik1 Nploc4 Magi1 Tuba3a Pum2 Bhmt Ssr3 Kcmf1 Coa8 St7 Stk24 Donson AA474408 C1galt1c1
Ap3s1 Impdh2 Gpx6 Exd2 Tmem44 Ppa2 Zfp3 Tmem223 Zfp369 Ubtd1 Acbd5 Cwc25 Cep131 Hpcal4 Csgalnact1 Ehd2 Gtf2e2 Tsc22d4 Atp11c Ecm1 Plod1 Slc18a2 Bhlhb9 Gramd1c Tmeff2
Znrf2 Ints6l Tbx20 Fdx2 Ppp4r1 Cfh Prom2 Bbs10 Barhl1 Rpp21 Vil1 Tbc1d10c Vipr2 C4bp Epm2aip1 Tmem45b Ppil4 Katnbl1 Psenen Fam174a Rapgef6 Gramd1a Asah1 Rab3a Stmn1
Mc1r Rab27b Mycbpap Klhl17 Chmp1a Ndufab1 Gm16181 Hydin Hspa4l Limk2 Prrg2 Sspo Ska3 Cdc50b Rgs7 Dcaf11 Peg3 Flt3 Atp5mj Dnal4 Polr2m Rad23a Sco2 Arhgef28 Plpbp
Blmh Zfp959 Entpd2 Ap1m1 Dock4 Vash1 Vars1 Sppl2b Slc16a3 Smurf2 Bcat1 Cr2 Caskin1 Rassf7 Lrrtm3 P2ry1 Unc5cl Zfyve27 Upf3a Atpaf2 Cyyr1 Clec14a Syap1 Wnt10b Samd8
Pabpc4 Sh3pxd2a Nudt21 Tbc1d14 Tmem237 Gspt2 Pprc1 Ccdc92b 4930524J08Rik Fancb Def6 Heatr3 Tubb4b Rpl28 Cd151 Dnttip1 Pdia5 Mpped2 Ppm1h Mllt1 Syn2 Trappc5 Brox Cnih3 AW554918
Glud1 Anapc10 Ptk2b Rc3h2 Perp Msn Lpin1 S100a10 Ssb Pcnp Cadps2 Dr1 Lhpp Shank2 Gdpd3 Psat1 Tob1 Rnf19b Polr1a Elavl2 Armcx2 Trpm2 Arsj Rabggtb Isg20
Akap12 Cbarp Akap8l Ptprj Chst2 Erfe Fgf17 Ugdh Bag4 Ccdc150 Stard10 Ano5 Zfp960 Gjb3 Sntg2 Fbxo40 Rtn1 Tnni2 St18 Ticrr A130057D12Rik Mif4gd Zfp455 Saa3 Tbce
Lipt2 Arpc1b Map2k2 Insyn2a Dbf4 Ap5m1 4930583I09Rik Hsd17b11 Cd44 Fbxo38 Rap2c Rora Slc31a2 Tuft1 Las1l Pcdhb6 Atp1a2 Adamtsl1 Syne4 Hcar1 Dmd Bdh1 Phldb2 Nup214 Arhgef19
Sde2 Wdr75 Setd2 Pkib Trp53i11 Morn2 Pheta1 Mfsd2a Fbp1 Nsmce1 Ppm1k Dhps Bpifb5 Zdhhc2 Gsdmd F3 Zbtb32 Foxs1 Hdhd3 Ifi203 Git2 Sphk2 Trpc1 Prkar1b Adcy1
Psmg2 Arl5c Col15a1 Ccdc170 Yod1 4930503L19Rik Wdr11 Nkx1-1 Siah1a Adamtsl2 Rsph6a Myh14 Fcsk Chrm3 Il6st Yipf3 Dsp Prpf19 Tirap Capn10 Chrac1 Rev1 Gpr158 Paqr5 H2aj
Rsad2 Fam168a Ilf3 Snta1 Rhebl1 Crabp2 Hnrnpl Mier3 Itgb1bp2 Nsun7 Fgd6 Rrp36 Cfap221 Fam204a Mbd4 Gramd2a Gtf2a1l Fbxo27 Glg1 Eif3h Ston2 Snx22 Smim5 Mtf1 Stk38l
Sstr5 Ankk1 Ifit3b Ccser2 Mxra8 Katna1 Arel1 Ubxn6 Tmem64 Myg1 Ctdsp2 Podnl1 Trip6 Slc2a8 Nadk2 Dzip1 Krt88 Clcn6 Dido1 Tmsb15b1 Hdgfl2 Mxd4 Scap Ccdc66 Esm1
Slc9a9 Extl1 Ecsit Fgf7 Ckap2l Eci3 Kdr Atxn7l2 Dixdc1 Smpd3 Bhlhe23 Kif24 Klhl10 Rad51ap2 Pheta2 Fam8a1 Tlcd3a Nsun5 Skap1 Taf1 B3gat1 Magt1 Bcar3 Ctsc Arid4a
Slc30a10 Ncoa4 Rrp8 Zfp185 Birc7 Ube2k Lrrc4 Top2a Cdk5r2 Tubgcp3 Mtor Svep1 Dhrs11 Axin1 Scaf4 Arhgef5 Pan3 Tfpt Mansc4 Lmcd1 Tgif1 Lysmd1 Prdm13 Anapc7 Rab7
Cep76 Ramac Or8g55 Lsg1 Asprv1 Ryr2 Prss38 4933408J17Rik Slc35d1 Cant1 Helq Dscc1 Cd63 Kdm1b Utp15 Btbd7 Tulp3 Cap2 Fxyd4 Palb2 Isoc2a Ier5 Lpar6 Ephx1 Slc6a15
Pth1r Nphp4 Dcps Naa15 Rabepk Pex16 Atg12 Alpl Mgll Taf8 Bag5 Bckdk Ofd1 Ubxn4 Cd37 Bdp1 Pou4f3 Atp13a1 Pabpc6 Vmp1 Ccnb2 Moxd1 Aicda Pcdhb11 Arap1
Bccip Cox7b Tyro3 Smim1 Mavs Abraxas2 Pou2f2 Lrrc8a Ccdc117 Vasp Zfp58 Tceal1 Ywhah Nlrp12 Psmd12 Napa Wdr59 Liph Fbxl12 Nrxn3 Ccdc93 Trappc2l Kifc5b Arrdc5 Slx4
Rplp1 Ccz1 Hyls1 Flvcr2 Lrrc71 Zfp287 Ppox Tmem59l Fam163a Hnf1b Tmem126b Il10rb Nlk Zkscan16 Wasf1 Nasp Nr5a2 Zfp599 Melk Sh3bgrl3 Ccdc174 Stx12 Alkbh1 Gpr141 Kat5
Eri2 Apc Pdia4 Ptpru Gsap Csnk1a1 Rpl7l1 Cdk14 Nus1 Eaf1 Slc22a7 Ago3 Kpna6 Trappc2 Ap4b1 Knstrn Smim30 Kcnk10 Ptk2 Atp2b4 Dcdc2a Vps25 Dnah11 Trpm4 Ppp1r3d
Slc25a21 Ptges Zyg11b Tigd2 Cds1 Eif4e2 Abca5 Slc39a14 Kif21b Timm17a Stox2 Rims1 Kpna1 Xrcc1 Lpcat3 Sfr1 Rif1 Arl14ep Plod3 Pde8a Palm3 Man1b1 Ncbp2 Aqp11 Pex5l
Pias3 Crip2 Ttc27 Znhit2 Foxr1 Ccn1 Ppp1r36 Diaph1 Foxh1 Crocc Bmerb1 Nek6 Stx11 Ctcf Coil Gm28043 Zfp36l3 Isl1 Fbxo8 Naa20 Mrpl15 Sirt6 Cstad Arpc4 Rev3l
Hspa4 Cpne2 Ift20 Hrob Nup210l Pld4 Pclaf Cradd Sh3gl3 Adam19 Fam13a Zfp30 Braf Mylip Frmd6 Ube2t Klf4 Htr7 Unc80 Atad1 Clcn5 Gpatch8 Pcnx3 Grin2a Lactb
Syvn1 Card10 Sult2b1 Cln3 Exo1 Cgn Wbp4 Bnip1 Arf6 Poc1b Mmp16 Wdr83os Crnkl1 Gdf9 Wdr55 9430097D07Rik Slc18b1 Tssc4 Fyn Tbc1d9b Anpep Pgm2 Tbck Cdyl Slc38a8
Cdhr1 Vapa Ubxn2b Crybg2 Nxt2 Fabp12 Dhx40 Ctbp2 Pcsk9 Zfp534 Klhl26 Homer2 Ssc5d Zdhhc17 Selenop Recql4 4930404H24Rik Gamt Arhgap12 Klf9 Snx30 Lgals7 Or1o4 Purg Ccnjl
Cbx8 Ccnl2 Rpl19 Slc2a13 B3gnt9 Mtfr2 Clic3 Pde5a Slc7a4 Irf2bpl Sgms2 Kdsr Pdik1l Rimbp2 Rgma Rhd Senp3 Tia1 Srsf4 Asxl3 Mettl21a Znrf1 Rassf5 Atp1a1 Cenpe
Hpca Tesmin Sertad1 Gcfc2 Iws1 Rad18 Ankef1 Hmcn1 Creb3l3 Map3k14 Plekha4 Cped1 Cyp24a1 Kcnip4 Shfl Aatk Wdr12 Cfap263 Kcnq3 Hepacam2 Capn7 Itgb7 Flrt2 Mtfp1 Frs3
Bckdha Otud4 Cenpm Itpr1 Slc47a2 Pde1c Hoxb5 Ropn1l Cfap45 Vps13a Map3k8 Alkbh4 Tmem79 Airim Tox3 Lasp1 Kif17 Birc3 Katnip Mpg Sltm Nobox Usp45 Adpgk Ncor2
Txndc11 Serinc1 Cpt1b Gmip Itga4 Zfp672 Rnf166 Rbm28 Mrps31 Dmac1 Ppp3ca Alg5 Nrarp Fos Cep70 Necab1 Iqank1 Ppm1e Zscan2 Unc119b Zfp142 Mst1r Nbl1 Cnn3 Trim56
Mov10l1 Ptbp2 Sp100 Dap Gnpat Trim59 Fbxl20 Pex10 Krt7 Iba57 Spred3 Tmem132a Rsf1 Sirt4 Micall2 Hhipl1 Hs3st6 Nfs1 Abca2 Prss27 Gm19426 Nfatc2ip Med16 Msantd2 Akr7a5
Ifit2 Ttyh2 Osgepl1 Dnajc30 Golm2 Tma16 Syngap1 Cxxc1 Diablo Timp1 Ormdl2 4833439L19Rik Gad2 Nol8 Mogs Adamts17 Grik2 Syncrip Mief1 Znhit3 P4ha2 Dnmt3b Sf3b2 Eras Vps4a
Rdh5 Slc30a9 Itpa Tmem125 Tmem107 Agbl5 Yeats4 Tmem263 Prelid1 Dolpp1 Cox20 Heatr5b Mthfd2 Dusp18 Phip Commd2 Gcn1 Mical3 Mlycd Mrpl18 Trav13-5 Grcc10 Sox14 Cabyr Irf8
Capns1 Mdfi Seh1l Hectd2 Pdgfrl Slc17a6 Maged2 Ppp6c Ccdc88a Gnaq Prex1 Tesc Slc35f6 Dlx5 Phc3 Dennd2a Klhl25 Cert1 Rlf Gpat3 Snrnp48 Slc10a7 Ppm1m Hspa5 Gm20521
Copb1 Ddr2 Arhgap11a Zfp280c Thra Tlk1 Tnfaip8l1 Ntn1 Doc2b Bag6 Ankhd1 Gipc2 Cfap74 Apobec3 Skap2 Ap5z1 Osbpl5 Phax Sypl2 Grhpr Dst N4bp2 Bmf Wnt7b Pcdhga3
Pcm1 Vill Atp1a3 Uba1 Trim32 Itga9 Tprkb Sema4a Mon1a Gm11168 Pdpn Mipep Mttp Ptx3 Gm21981 Dnajb6 Nkap Prrg3 Zfp975 Etf1 Wdr5b Dph3 Rcor2 Rpusd4 Nr1h3
Abca1 Srcap Ptprn2 Ntng2 Trappc14 Malsu1 Acsl1 Zfp438 Nnmt C130050O18Rik Sugct Inpp5f Lrwd1 Plekhm2 Slc39a13 Cadm1 Fech Rpl15 Lsmem1 Sptlc2 Nos3 Grb14 Mul1 Atp1b2 Smg7
Pmvk Dgcr8 Dennd4b Pla2g4e Sorcs1 Poln Emilin1 Zfp990 Saysd1 Emsy Dnajc22 Ogt 9230112D13Rik Cebpz Ints5 Pabir1 Ryk Dohh Tcp1 Rps6ka3 Eef2 Rpl23a Mis18a Snx11 Dram2
Kcnh4 Pdcd5 Pes1 Rnf150 Rbm20 Mtch1 Epha4 Dnm1l Zfp629 Mtmr7 Lrrc20 Nog Ythdf3 Dhcr7 Eny2 Tifa Dusp14 Clpb Tmem200b Mageb16 Golph3 Sinhcaf Dctd Rfng Pstpip2
Mid1ip1 Mex3b Kdg4 Cdk5rap3 Gna13 Anp32e Ccny Eeig1 Hhip Tom1l1 Cox17 Ndn Cdx1 B9d1 Aqp8 Cnih1 Ccdc180 Cox10 Prss8 Cpeb2 Hebp2 Nos2 Zfp423 Mrm3 Snrk
Tle1 Skic8 Mcm3ap Drg1 Rbm12b2 Armh1 Ldb2 Poc1a Ccdc148 Pkp4 Dynll2 Hlx Plekhg2 Grhl2 Gper1 2310009B15Rik Dym Mblac2 Polr1h Brsk2 Kifc1 Mtnd1 Nlrx1 Adgrl2 Smc2
Akr1e1 Satb2 Zbtb17 Polm Aspa Tubb3 Naa25 Alox12e Apcdd1 Anapc13 Gm15517 Negr1 Tmem35b Ugp2 Tub Gstm5 Golga7 Mok Mau2 Rpp14 Akr1c14 Unc13a Synpr Dctn2 Grm8
Cyp46a1 Frat2 Rpp25 Atf6 Mfsd12 Ivd Nsg2 Adamts10 Med29 Tmem120b Slc22a20 Nfya Cutal Crmp1 Rnf41 Brinp2 Lrriq4 Rgs6 Cald1 Fgfrl1 Vdac2 Sharpin Luzp1 Syt11 Orc5
Hexb E4f1 Cln5 Entr1 Zkscan14 Spry4 Cdc37 Rnf103 Elavl1 Eya3 Endov Rccd1 Bacc1 Dpy19l4 Piga Trmo Fam167b Scly Dhx37 Cntnap5c Bmpr1b Wdr19 Efcc1 Capn3 Zfp949
Cdhr4 Was H2ac25 Kpna4 Gale Srbd1 Tpr Hivep3 Fbxw17 Zfp429 Dbi Lamp2 Kmt2b Kctd1 Dnaja4 Rbbp6 Oprd1 Gm10643 Clic1 Mbtps1 Ppcs Arhgap24 A4galt Maff Drc7
Zic1 Cd300lb Cog4 Thbs2 Rnf167 Marchf4 Rubcn Myd88 Rad21 Ddhd2 Hmga2 Ccdc127 Lacc1 Gda Slc37a2 Gja3 Pik3r2 Gna11 S100a2 Cmtm1 Calr3 Hnrnpll Nrn1 Ahdc1 Gcc1
Abcc9 Rpl37 Aifm3 Arl6ip5 Afap1l2 Usp39 Chrdl2 Fscn2 Swsap1 Nova1 Rps8 Ero1a Tmem53 Tbc1d9 Lyrm4 Tceanc2 Pip4k2b Prkar1a Mrps10 Slc25a14 Calr Chac2 Fosl2 Cdon Edem1
Agpat3 Nsrp1 Ppid Gab2 Ido2 Yme1l1 Dnajb13 Il7 Zfp507 Abcc5 Fbxo10 Acads Arsa Zfp180 Terf2ip Cluh Sav1 Tchp Wasl Fitm2 Abcb9 Mogat2 Spin4 Pacsin3 Fbxo16
Commd7 Dock8 Ech1 Arid4b Ubxn10 Rapsn Ahi1 Pdss1 Nudt22 Marcksl1 Hyi Rps21 Tspan12 Elfn1 Postn Mesd Atxn1 Klhl24 Clic5 Adamts20 Arl5b Zfp607b Tcl1 Capn2 Cap1
Caskin2 Eif4g1 Catsperg1 Brk1 Gm28047 Klf3 Coa3 Ssr1 Zkscan6 Rpl13 Degs2 Mlx Gm11992 Prdx4 Morn5 Irs1 Slc72a1 Zc3hav1l Diras2 Kcnb2 Vipr1 Prss45 Rad50 Gpr156 Nppb
Hspa1a Setdb2 Cpne9 Cep170 Dnaaf10 Cbl Gm14443 Zfp157 Idh2 Flna Atf6b St3gal3 Spata31e2 Fxyd5 Ceacam1 Ark2c Def8 Mrpl9 Srsf9 Tspan17 Cdc25a Cbx4 Zfp868 Spata20 Ntn3
Prr14 Snd1 Fbxo33 Hrh1 Kif1b Zfp974 Sdccag8 Gm28042 Gm9955 Rnf152 Mrpl53 Nfib Plcl1 Pabpc1 Sh3bp5l Sgo2 Tap1 Lmln Ntpcr Dlgap2 Zbtb45 Aspm Serpinb9 Bche Raver1
Acyp2 Nkapd1 Atxn3 Ssh1 Trim46 Ncam1 Snx4 Wars2 Zzef1 Zfp696 Rnf19a Wdr3 H13 Adgrl1 Cuta Inava Leng8 Akap13 Haus6 Cdh8 Irf1 Pigt Tspan9 Fbp2 Slco4a1
Wapl Pacs1 Plin2 Pals1 Ptpn1 Rbm47 Wwc1 Ccdc116 Poldip3 Lamb3 Tmed2 Zfp963 Rbm3 Tesk1 Gtf3c4 Aox3 Pard3 Mfsd11 Trh Zfp748 Grtp1 Wdr62 Rhoj Cep164 Araf
Aim2 Set Mycl Stkld1 Pkp1 Il13ra1 Rgs22 Ebp Shcbp1l Slc39a6 Acin1 Zfp87 Ubac2 Dnlz Ric8a Cabp1 Gsc2 Nav1 Nsmf Phb1 Ndufa13 Pcdhga7 Slc39a1 Snrpb Idh3g
Mrpl14 Ttk Cmklr1 Tmem179b Nefh Eef1g Bmp2k Thap12 Neurl4 Coq2 Adcy7 Bcl2l11 Sh3rf1 Rps4x Neurl2 Api5 Slc3a2 Lrrcc1 Panx2 Cacng6 Dis3l Ddit4l Taok1 Ppp1r1b Gpaa1
Dhcr24 Trp73 Capn15 Smc6 Flot1 Gm10840 Gm5148 Srrd Racgap1 Zswim1 Vwa3b Mettl26 Tlcd3b Cse1l Coxfa4l2 Nthl1 Arid3b Akr1b8 Slc39a11 Med18 Agbl4 Wnt9a Amer2 Prm2 Rsph3b
Thoc2 Fam98c Tex26 Ttll1 Epop Azin2 Nxph3 B3gnt2 Socs1 Edrf1 Ly6k Rfx5 Gnl3 Tcta Odad3 Gypc Atg9b Inpp5e Nat8f4 Lats2 C130073F10Rik Itgb6 Hpcal1 Gramd4 Kl
Htr4 Chn1 Mplkip Hmgcl Commd9 Tdrkh Fmr1 Tead3 Zbtb21 Tmem256 Adat2 Nrbp1 Msx3 Dnaaf5 Tlx3 Nudt16 Usf3 Slc25a28 Wls Zpr1 Lamc3 Fut4 Plekhf2 Zmynd15 Nanp
Mpc2 Inip Vti1a Rpf1 Kif6 Meaf6 H2-Ab1 Galnt16 Fcgr3 Spint1 Ctxn1 Lhx9 Kat7 Fut1 Dlec1 Prdx5 Scarb2 Klc1 Ankrd33b Kcnk15 Fdxacb1 Mtr Med12 Herc4 Manbal
Slc22a15 Sel1l3 Urb2 Polr3k Gm8206 Fam110a Aknad1 Fkbp5 Cited2 Usp25 Dcst1 Ankmy2 Rhob Sycp2 Osbpl11 Pla2g1b Pkn3 Ftl1 Kremen1 Sh3tc2 Dock6 Hps5 Mn1 Vdac3 Dazap1
Gsdme Dmrtc2 Ttc9b Elavl3 Csnk2b Bcl2l10 Focad Bsdc1 Plppr4 Slc35e4 Zfp944 Tnfrsf11b Dppa2 Morc2a Cyp2b10 Uba3 Adam32 Cdc6 Thtpa Opn1sw Gm21863 Cxcl14 Pnpla8 Zfp385a Ppp1r13b
Ppp1r9a Itgb8 Cul7 Rasgef1c Ube2z Igsf1 Igdcc4 Klhl20 Rnpepl1 Lca5 Rgs9bp Chst5 Tut7 Fau Zcwpw1 Dcp1b Pros1 Oxnad1 Acap1 Timm10b Prpf39 Ccne1 Rbm22 Apool Rbm26
Tpst2 Eif3b Eef1a1 Lurap1 Lrrc24 Bms1 Spata25 Aagab Gm14393 Sertad2 Smim20 Rffl Slc37a4 Plscr3 Dnm3 Gsk3a Gm20696 Armcx3 1110004F10Rik Slc43a2 Exosc9 Atp6v0d1 Zfx Trpt1 P4hb
Tsks Tmem271rt Jarid2 Adm2 Pcyt1a Mroh1 Zfp318 Zfp1008 Adam9 Atp5po Rars2 Slc71a2 Cmtm7 Zbtb10 Ttc19 Tcf25 Dpysl2 Ptms Zfp623 Tmem150a Mrps34 Sptb Adam33 Rfx3 Rsbn1
Fbf1 Sox21 Mapk4 Eef2kmt Mdk Acbd4 Lsm10 Rela Zmym6 Nudt3 Hgd Nr1h4 2700049A03Rik Zfp981 Zng1 Hpf1 Msantd3 Nob1 Pfdn5 Ubap2l Dcph1 Adnp2 Nxf1 Hid1 Acox1
Wdtc1 Ufd1 Cdcp1 Atp7a Stx18 Ppp1r12c Cep250 Thrb Pdcd2 Fth1 Rgs9 Sele Inka2 Ift81 Mvp Cenatac Cxcl10 4930553M12Rik Gpr137 Mtnd5 Ecd Clba1 Tanc1 Dhrs1 Apba1
Prkag3 Hikeshi Zfp532 Ccdc6 Atp1b3 Efnb1 Pgm2l1 Gngt2 1700018B08Rik Sec14l4 Hirip3 Dnajc19 Gm10190 Card11 Pagr1a F5 Vav3 Apaf1 Zfp54 Rem1 Zfp989 Spats1 Coro7 Abcd1 Rps27a
Usp24 Frmd4a Crb3 Gpn2 Ass1 Ipo11 Map7 Rpl18 Suds3 Nacc1 Bmpr2 Stk11ip Klhl31 Mrpl24 Rps29 Gtf2h3 Asns Rab3il1 Mospd1 Mob3a Tgtp1 Dync2li1 Gstp1 Wfdc10 Cend1
Mrps23 Otx1 Mcf2l Tmem40 Traj29 Ddah2 Lgals3bp Igsf23 Xab2 Matn3 Hmgn1 Thoc3 Khnyn Mmel1 Cldn34c1 Copz1 Abhd12 Ext2 Cyb5r2 Amigo2 Mal Tm2d2 Map9 Lpl Lzts2
Dgkq Gnb1l Clpp Gm26920 Capn5 Ebpl Dhx36 Mpnd Gnpda1 Ecrg4 Tbata Pde6d Gdpd2 Dhfr Tmem161a Rps18 Tpst1 Mroh6 Vmac Fyb2 Tsen2 Pcdhgb4 Elf2 Odf2 Hoxb13
Insr Exosc1 Sec14l2 Kcnn4 Pcdhga10 Idh3b Arb2a Art1 Fa2h Cycs Ccdc120 Dennd2c Patz1 Nsa2 Tesk2 Nucks1 Ptpa Slc7a3 Optc Cgnl1 Madcam1 Fhdc1 Lrrc56 Tubb6 Slc2a1
Pimreg Cnot4 Tbc1d19 Ca6 Coprs Acacb Uxt Usp21 Frmd5 Hemk2 Tnfrsf22 Adamts8 Fbln7 Baz1a Prdm2 Specc1l Dtx2 Mdm4 Sall4 Rpap1 Rps2 Ssu72 Lgmn Dynlrb2 Cers4
Iqgap2 Aven 1700109H08Rik Osbpl9 Rbbp9 Stk31 Epo Cdc14b Rmdn3 Zfp219 Kntc1 Rab11fip2 Ltbp2 Spg21 Wdr13 Wdr82 Hmmr Nkain4 9130213A22Rik Fam234b Mrps35 Eif3i Utp18 Rab24 Lim2
Glt28d2 Slx9 Igf2bp1 Zfp239 Adamts1 Baalc Sstr3 Gabarapl2 Relch Ostf1 Pkd2 Emc2 Zfp644 Cyp4f17 Abcf2 Mysm1 Zfp212 Ccnd1 Taf1c Tpx2 Zfp958 Gcc2 Teddm2 Fgf9 Crxos
Ccdc80 Ghr Fhit Slc7a6 Vps13c Psmg1 Ttc24 Tnfsf4 Zfp827 Pecam1 Hoxc13 Prcp Rab9 Pnp Psmd9 Wdsub1 Topbp1 Tmcc3 Pcdhgb1 Shmt1 Mrpl52 Ftsj1 Hmgcs1 Orai2 Brms1l
Ell Jak1 Akap11 Zfp521 Abcg8 Hey2 Ddx46 Tbc1d2b H2-Q7 Phf20 Phkg2 Ppfia3 Akr1c18 Ap1g2 Trpm3 Ly6g5c Pdzd11 Trappc9 Ahsa2 Cd83 Gab3 Wnt8a Slc25a29 H2ac12 Cdkl3
Tmem50a Tamm41 Eml1 Sympk Crb2 Bbip1 Nagpa Cep112 Tle5 Plpp2 Slc16a10 Gabarap Dkkl1 Dnaaf11 Hipk2 Rrp12 Evi2b Snap91 Sidt2 Ndufs8 Ptp4a1 Dmp1 Ssna1 Ezr Wdr1
D630036H23Rik Tdrd3 Gmeb2 Coxfa4 Tspan14 Ppip5k1 Scg2 Abat Gm867 Pygo2 Rgp1 Mief2 Uqcc4 Anapc4 Mcts1 Fkbp8 Iscu Rasa3 Uri1 Lyzl4 Usp53 Luc7l3 Slc16a6 Adad1 Akap1
Kdm3b Zfp811 Bach1 Pgap4 Pi15 Coa7 Plekhj1 Sos2 Apbb2 Ero1b Ylpm1 Sertad4 Zfp760 Vps50 Srcin1 Nphs2 Fam180a Cltc Ttn Cfl1 Dact2 Tmem176b Rab10 Elovl4 Pate2
Rwdd3 Pou6f1 Alkbh8 Dpy30 Prnd Btg3 Ocm Tceanc Ndufa8 Cipc Tsc1 Prpf40a E130114P18Rik Sfmbt1 Ube3d Foxp1 Cmc4 Tex22 Mgat4a Rbm24 Fblim1 Nfkbiz Gabra4 Kcnd3 Fbxw2
Tmem243 Osbpl3 Gbx2 Emg1 Ggn Tssk6 Tcerg1l Eva1b Lrrc42 Plekhg3 Ss18 Bmal2 Uty Sec61a1 Dcn Leo1 AY074887 Chm Dgkh Dclk2 Rnf125 Chpf Gnb1 Vstm4 Cadps
Tmem150c Enthd1 Arfgef2 Emc10 Serpinb1a Prr12 Get1 Kcnj6 Tspan5 Klhdc9 Tra2a Irx3 St3gal5 Vps72 Ptges3 Hpn Recql Kdm5a Mal2 Snf8 Zfp942 Cenpp Hdac10 Tex30 Simc1
Tmsb4x Primpol Cyp2w1 Uap1l1 Erich2 Als2 Slc35b2 Tfr2 Pdyn Dnajc10 Cfap161 Arl4c Tgif2 Syde2 Rbfox3 Recql5 Pdcl Pirt Myo1g Angptl8 Kri1 Rreb1 Otud6b Cpxm2 Lrrc39
Htra1 Syde1 Ehd3 Dyrk3 Ubap2 Edem3 Zfp867 Dnajb1 Mpdz Fbxo42 Fst Aurka Tyms Atp6v0a2 Fgf11 Lamtor4 Dnaja1 Lamc2 Slc38a3 Rnf135 Gm21738 Zbtb46 Spcs1 Tmem145 Plpp5
Gne Susd5 Tsc22d2 Filip1 Fh1 Slc6a17 Myl4 Dcp2 Slc67a2 Ppfibp1 Prex2 Ap3d1 BC024139 Taf6l Parp4 Mymx Tex50 Carhsp1 Mier2 Rcc2 Ccdc134 Sema4d Snai1 Twf1 Fbxl14
Odad1 Ap1g1 Icam5 Timm44 Riok3 Meiob Eif2b5 Ogfod3 Dnajc12 Zbtb3 Mcam Hes6 Usp46 Ppt1 Slc9a6 Trak1 Lmo4 Eif4g3 Mapk7 Krt20 Rnft2 Ppp1r3c Pepf Ppm1b Celsr2
Egfl7 Col1a1 Ppp2r5b Slc16a12 Wfdc3 Fance Mcrs1 Gtf2f2 Hjurp Rpl22l1 Kif3b Glul Pim2 Gm28308 Ptcd3 Grwd1 B3galt1 Strn4 C1galt1 Psmc2 Helb Syndig1l Flrt3 Lmbrd2 Ncoa5
Arid5b Sema3b Micu1 Rhcg Farp1 Dppa4 Ism2 Pdf Rhno1 Cfap119 Nolc1 Dcaf10 Fgfr4 Pycr1 Tgfbr2 Dpm2 Prps1l3 Lmtk2 Ppp1r14b Gpc4 Vkorc1l1 Rasl10b Pid1 Spag1 Ttc7
Dnajb2 Fip1l1 Osbpl6 Zfp637 Spry1 Sptlc1 Tgfbrap1 Lrrc14 Prss50 Pgpep1 Bend5 Bmpr1a Synpo Nr6a1 Fbxl16 Slc37a1 Cnnm3 Bysl Styxl1 Lrrc15 Chordc1 Ciapin1 Cmtr1 Klk1 Eif3k
Tvp23a Tom1 Hacd2 Zc3hav1 Cry2 Xpr1 Fbxo6 Prkaca Stx1a Tpk1 Mtcl1 Adsl Commd6 Cldn5 Pnpla1 Mgarp Tmem200a Mfap1b Cdkn2c Gsk3b Zswim5 Sidt1 Gng7 Tmem25 Plrg1
Rell1 Map3k2 Men1 Tnrc6c Ndfip2 Prpf38a Lonrf1 Twsg1 Cgref1 Tmem168 Cgrrf1 Gm20518 Zfp608 Trim67 Timm9 H2az1 Atp6v1b1 Adgrg1 Col6a1 Sh3bgrl Pom121 Tbl2 Ppp1r3e Secisbp2l Ttc38
Mocs2 Sfpq Plekha6 Tex2 Rhbdl3 Gtf3c5 P2ry2 Clasrp Tmem59 Zfp472 Ncf1 Psmb6 Patl2 Insl6 Alyref2 Ufm1 Ssr2 Slc12a2 Gga2 Ptpn13 Ldhb Rundc1 Wdcp Xkr5 Sod2
Gm26965 Jam3 Foxn4 Hic1 P3h4 2810021J22Rik Zfp358 Fbxo31 Idi1 Polr2a Cep20 Arhgef17 Ddit4 Pik3ap1 Xndc1 Cnep1r1 Kifc3 Hsd17b8 Kif23 Dynlt3 Tgfbr3 Mtg2 Hectd4 Cog2 Rnasel
Ptpn6 Plin3 Cd160 Glod4 Auts2 Evi5 Ube3a Itih2 1810010H24Rik Ccdc82 Nod2 Itga7 Nt5c3b Eipr1 Dner Mob3b Myom3 Eif4a2 D17H6S53E Dipk2a Calu Ppp1r26 Mt2 Topors Ttc22
Herpud1 Ethe1 Abcd3 Ndufa6 Atp2b1 Zfp551 Zc3h4 Rpap2 Zfp64 Scube3 Ube2o Atg16l2 Fgd2 Tceal8 Mrpl28 Atp6ap1 Setmar Scn2b Pde4dip Smim33 Itpkc Nudt7 Mest Rab7b Zfp865
Dyrk4 Spaca7b Mapk8ip2 Ints6 Qtrt1 Zfp146 Trim9 Gtf2b Adgb Htra4 Dennd3 Josd2 Mrps14 Haus8 Gpr55 Rarres1 Vangl2 Nemf Zfp503 Pacsin1 Ift70b Lsr Cars1 Mfhas1 Odf2l
Rragb Tmem39a Eif2b4 Cfl2 Snx7 Prr15l Anks6 Ppp1r21 Rnf44 Tnip2 Ndufa1 Erln Bpi Rttn Srm Dennd5a Cnksr1 Nmnat1 Lrrc45 Erp29 Tmf1 Spag16 Nr1d1 Paxbp1 Wnt5a
Lhfpl7 Tbc1d22b Dctn4 Zfp13 Eif4e3 Eif2b1 Pdk1 Gadd45g Ube2g2 Pcyt1b Lat2 E2f6 Caprin1 Tmem253 Zfp605 Tarbp2 Pcdh17 Pdk4 Kbtbd6 Gm42688 Det1 Tmem116 Rhoa Ccnl1 Dmrt2
Slc33a1 Rnf157 Sertm1 Ddo Umad1 Gm5784 Gmpr Tpcn2 Ttc14 Traf6 Laptm4b Rnf149 Mgat3 Hspa1b Plet1 Cars2 St8sia3 Rbm19 Dmc1 Poli Cldn23 Pgbd5 Vps18 Bcl7c Sox8
Ttc23 Kcnc3 Slc25a4 Srebf1 Dus3l Sox9 A2m Plekho2 Tmem14a Stx3 Oxt Mtnr1a Ssr4 Ncstn Crispld2 Fgfr1op2 Atp13a3 Spag8 Elp3 Brd2 Ptpn4 Mthfs Otud1 Fmnl2 Man1a
Ung Fig4 Ddx19a Bola2 Slc24a4 Camkk2 Tmem121 Cct2 Yap1 Dusp7 Npcd Pacrg Lrfn5 Gask1b Ltbp4 Nop16 Spag5 Rtn4 Dnai4 Phf19 Syce3 Dse Ngly1 Cdhr2 Scd4
Aqp7 Trav12-2 Igdcc3 Runx1t1 Cd2 Agap2 Slc7a9 Pygl Mob1b Six6 Ticam1 Sh3bp4 2410137M14Rik Meiosin Psmd4 Tns4 Gm29427 Smyd2 Tm4sf5 Vwa5b1 Cebpb Usp12 Prkag2 Msh2 Napepld
C1qbp Stx16 Usp51 Gna12 Mgat4b Mprip Pklr Fus Fam199x Rpl36 Rps6kl1 A630095N17Rik Lrrc18 Ube2r2 Hsh2d Dnm1 Fmnl1 Cdiptos Crtc2 Cavin3 Faim2 4930444P10Rik Stpg2 Arhgap35 Hmgxb3
Ptgis Tns3 Stard4 Ago4 Nln Cxcl1 Smn1 Cep68 Mapkapk2 Eddm13 Dip2c Tjap1 Rab28 Ubqln4 Mcu Cd40 Nemp1 Sstr2 Sec61bl Zcchc14 Stoml2 Asb8 Pitpnm3 Arhgap31 Zfand6
Pcnx4 Psma1 Dio3 Kmt2e Ttc28 Rtca Ddx21 Prss32 Aspscr1 Msrb1 Mrpl4 Ak4 Hmgn3 Katnal1 Sntg1 Zfp1004 Tmem269 Zcchc9 Kank3 Hdac9 Pot1b Flot2 Tgm1 Yeats2 Znhit1
Usp3 Dtwd1 Pemt Gigyf2 Tmc6 Fuom Eif4e Slc12a5 Nav2 D8Ertd738e Rbm43 Mapk8 Cnp Paf1 Phf21b Acvrl1 Sned1 Aggf1 Asphd1 Pkdrej Tmem205 Rraga Tceal9 Cdt1 Elovl7
Pmm1 Ccn4 Sh3pxd2b Sema3c Ralbp1 Atg4c Esrrg Glis3 Aldh5a1 Ecscr Dpt Pygb Eif4b Zfp595 Rab4a Ring1 Apod Ctnnd2 Arg2 Cux2 Crb1 Fam131a Cyp7b1 Rabep1 Atg7
Eif2s1 Cptp Fbn1 Nrdc Klk10 Ccdc107 Samm50 Otud3 Rpl21 Slc25a25 Fam135a Ppp1r16a Farsa Ntrk2 Hsd3b7 Rnf183 Afg3l2 Nkx6-1 Lig1 Dzip1l Ccm2 Rita1 2010315B03Rik Eid2 Fbxw4
Upf1 Pom121l2 Pex19 Trmt11 Mospd2 Echs1 B4galnt1 Pdcd4 Tnip1 Cdc42ep4 Polr2j Wnk2 H3c2 Ipmk Tmcc1 Srp19 Apc2 Nid2 Tmem63a Ciao2a Agpat1 Malt1 Fam241a Psmd6 Ints7
Cdc42ep1 Rbm10 Htr1b Mrpl11 Slco5a1 Klhdc10 Map10 Lrp11 Tars2 Rpl23 Pak3 Brd1 Rps3a1 Dhtkd1 Stag1 Tuba1c Cspg5 Tpp1 Hrc Nkx3-2 Zswim4 Ankrd42 Zfp346 Akap17b R3hdm2
Trim3 Phyhip Rngtt Zfp652 Naa30 Fgfbp1 Gbp4 Tmem167 Atg9a Dlx1 Gm28041 Mib2 Gm2237 Rab11b Tmem185b Birc2 Pramel12 Cpne5 Coro2b Rilpl1 Cpe Phka1 Dtd2 Rxfp2 Cwc15
Zfp213 Myo9a Prc1 Atad5 Gpr173 Chsy3 Sart1 Gpr37 Zfp85 Kdm2b Cand1 Lox Otof Dicer1 Dnase1l1 Rtp4 Crhr1 Plcg2 Sp4 Psd4 Plekho1 Ubtd2 Hoxc10 Hoxa1 A930004D18Rik
Hal Mrpl3 Smpdl3b Dglucy Proc Shmt2 Gphn Phf24 Mettl27 Ttc39a Man2b1 Cnot6l Cyb5d1 Efl1 Eri3 Plat Commd3 Ggct Magi2 Abcg2 Atp8b2 Ppp2r5a Atoh1 Cntnap3 Urod
Ksr1 Map4k2 Gfpt2 Polr3d Glrx2 Lgals3 Cemip2 Brdt Fastkd5 Snhg16 Pkm Jph3 Qtman Agl 2310057M21Rik Arnt Ccna1 Zdhhc23 Ncs1 Fam114a2 Gpd1l Prkdc Bnc1 Tmem230 Dhrs7b
Pik3r5 Gnmt Mrm2 Akr1b10 Med19 Trav13-1 Ctso Birc5 Dock1 Gramd2b Retn Rps6ka6 Sohlh2 Garin1a Slc60a2a Hnrnph1 Sem1 Bicdl2 Tsr3 Themis2 Mtss2 D930020B18Rik Gm42674 Midn Cpd
Fam110b Gapdh Pnp2 Lgr5 Als2cl Fat1 Arsi Arhgap6 Pabir2 Pgp Tmem51 Traf4 Casp7 Hs6st1 Cerk Rnf220 Gatad1 Trip11 Optn Cyp2d22 Mtnap1 Cdk12 Syce1l Plau Pde9a
